Relations of Homo sapiens RAB7A in curated interaction databases, through Pathway Commons (part 2 of 2)

RAB7A interacts with NDUFV2 (IntAct/BioGRID) [PMID 26496610]; NECTIN2 (BioGRID) [PMID 34432599]; NEO1 (BioGRID) [PMID 34432599]; NETO2 (BioGRID) [PMID 34432599]; NHLRC2 (BioGRID) [PMID 31594818]; NISCH (BioGRID) [PMID 34432599]; NOTCH1 (BioGRID) [PMID 24662486]; NOTCH2 (BioGRID) [PMID 34432599]; NPC1 (BioGRID) [PMID 33144569, 34432599]; NREP (BioGRID) [PMID 25336651]; NRP1 (BioGRID) [PMID 34709727]; NSF (BioGRID) [PMID 35271311]; NUP155 (BioGRID) [PMID 34432599]; NUP35 (BioGRID) [PMID 34432599]; NUP42 (BioGRID) [PMID 34432599]; NUP50 (BioGRID) [PMID 34079125]; NUTF2 (BioGRID) [PMID 26344197]; OAZ1 (IntAct/BioGRID) [PMID 26496610]; OCIAD1 (BioGRID) [PMID 34432599]; OCIAD2 (BioGRID) [PMID 31536960]; OCLN (BioGRID) [PMID 34432599]; OCRL (IntAct) [PMID 25107275]; OGDH (BioGRID) [PMID 31536960]; OPTN (BioGRID) [PMID 31723608, 33545068]; OSBPL10 (BioGRID) [PMID 34432599].
RAB7A interacts with OSBPL11 (BioGRID) [PMID 34432599]; OSBPL1A (IntAct/BioGRID) [PMID 30721249, 34432599]; OSBPL8 (BioGRID) [PMID 34432599]; OSBPL9 (BioGRID) [PMID 34432599]; OST4 (BioGRID) [PMID 35271311]; OTULINL (BioGRID) [PMID 31056421]; PARP16 (BioGRID) [PMID 34432599]; PC (IntAct/BioGRID) [PMID 26496610]; PCDH7 (BioGRID) [PMID 34432599]; PCNA (IntAct) [PMID 26030842]; PDE8A (BioGRID) [PMID 34432599]; PDHA1 (IntAct/BioGRID) [PMID 26344197, 29128334, 31536960]; PDXDC1 (BioGRID) [PMID 34432599]; PDZD8 (BioGRID) [PMID 34432599]; PEDS1 (BioGRID) [PMID 26344197]; PEDS1-UBE2V1 (BioGRID) [PMID 26344197]; PEX1 (BioGRID) [PMID 34432599]; PEX13 (BioGRID) [PMID 34432599]; PEX6 (BioGRID) [PMID 34432599]; PHB1 (IntAct/BioGRID) [PMID 26496610, 31536960]; PHB2 (IntAct/BioGRID) [PMID 26496610, 31536960]; PI4K2A (BioGRID) [PMID 34432599]; PI4KA (BioGRID) [PMID 34432599]; PI4KB (BioGRID) [PMID 34432599]; PIEZO1 (IntAct/BioGRID) [PMID 26496610].
RAB7A interacts with PIGK (BioGRID) [PMID 34432599]; PIGS (BioGRID) [PMID 34432599]; PIGT (BioGRID) [PMID 34432599]; PIGU (BioGRID) [PMID 34432599]; PIK3R1 (BioGRID) [PMID 34432599]; PIK3R2 (BioGRID) [PMID 34432599]; PIK3R4 (BioGRID) [PMID 34432599]; PIKFYVE (BioGRID) [PMID 34432599]; PKM (BioGRID) [PMID 31536960]; PKMYT1 (BioGRID) [PMID 34432599]; PLD1 (BioGRID) [PMID 34432599]; PLEKHA1 (BioGRID) [PMID 34432599]; PLEKHA2 (BioGRID) [PMID 19786618]; PLEKHG7 (IntAct) [PMID 32814053]; PLEKHM1 (IntAct/BioGRID) [PMID 25500191, 27291868, 27777970, 28325809, 33452816, 34432599]; PLEKHM2 (BioGRID) [PMID 34432599]; PLEKHM3 (BioGRID) [PMID 34432599]; PLXNA1 (BioGRID) [PMID 34432599]; PMAIP1 (BioGRID) [PMID 32913203]; POMGNT1 (BioGRID) [PMID 34432599]; POR (BioGRID) [PMID 34432599]; PPFIBP1 (BioGRID) [PMID 34432599]; PPM1H (IntAct) [PMID 31663853]; PPP1R15B (BioGRID) [PMID 34432599]; PPP2R1A (IntAct/BioGRID/HPRD) [PMID 17540176].
RAB7A interacts with PPP2R1B (IntAct/BioGRID/HPRD) [PMID 17540176]; PRDX3 (BioGRID) [PMID 31536960]; PRDX5 (BioGRID) [PMID 31536960]; PREB (BioGRID) [PMID 34432599]; PRKAA2 (BioGRID) [PMID 34432599]; PRKAB1 (IntAct) [PMID 17353931]; PRKCQ (BioGRID) [PMID 29360040]; PRKD3 (IntAct/BioGRID) [PMID 32707033, 34432599]; PRKN (BioGRID) [PMID 26911690, 35256949, 35509820]; PRR11 (BioGRID) [PMID 34432599]; PSMA7 (BioGRID) [PMID 14998988]; PTEN (BioGRID) [PMID 28675297]; PTPN1 (BioGRID) [PMID 34432599]; PTPN13 (BioGRID) [PMID 34432599]; PTTG1IP (BioGRID) [PMID 35271311]; PXMP2 (BioGRID) [PMID 34079125]; RAB10 (BioGRID) [PMID 26344197]; RAB11A (IntAct/BioGRID) [PMID 16962593, 22939629, 26344197, 31536960, 34079125, 37232246]; RAB11B (BioGRID) [PMID 22939629, 26344197, 35271311]; RAB11FIP5 (BioGRID) [PMID 34432599]; RAB13 (BioGRID) [PMID 21795389]; RAB14 (IntAct/BioGRID) [PMID 16962593, 35271311]; RAB17 (BioGRID) [PMID 10329441]; RAB1A (BioGRID) [PMID 22939629, 26344197, 31536960]; RAB1B (BioGRID) [PMID 26344197].
RAB7A interacts with RAB22A (BioGRID) [PMID 10329441]; RAB23 (BioGRID) [PMID 34432599]; RAB25 (BioGRID) [PMID 37232246]; RAB29 (BioGRID) [PMID 34432599]; RAB2A (IntAct/BioGRID) [PMID 26344197, 26496610, 34079125, 35271311]; RAB35 (BioGRID) [PMID 34079125]; RAB3B (BioGRID) [PMID 34079125]; RAB4A (IntAct/BioGRID) [PMID 10329441, 16962593, 34079125, 37232246]; RAB4B (BioGRID) [PMID 10329441]; RAB5A (BioGRID) [PMID 10329441, 22939629, 26344197, 34079125]; RAB5B (BioGRID) [PMID 10329441, 26344197]; RAB5C (BioGRID) [PMID 26344197, 34079125]; RAB6A (BioGRID) [PMID 10329441]; RAB8A (BioGRID) [PMID 22939629, 26344197]; RAB8B (BioGRID) [PMID 26344197]; RAB9A (IntAct/BioGRID) [PMID 29568061, 34079125]; RABAC1 (BioGRID/HPRD) [PMID 10329441, 29360040, 35271311]; RABGAP1 (BioGRID) [PMID 34432599]; RABGGTB (HPRD) [PMID 11141079, 11591706]; RABL3 (BioGRID) [PMID 34432599]; RAC1 (BioGRID) [PMID 31871319]; RAC2 (BioGRID) [PMID 31871319]; RAC3 (BioGRID) [PMID 31871319]; RAF1 (BioGRID) [PMID 36244648]; RAI14 (BioGRID) [PMID 34432599].
RAB7A interacts with RALGAPA1 (BioGRID) [PMID 34432599]; RAP1A (BioGRID) [PMID 26344197]; RAP1B (BioGRID) [PMID 26344197]; RASAL2 (BioGRID) [PMID 34432599]; RBM39 (BioGRID) [PMID 28302793]; RBSN (BioGRID) [PMID 34432599]; REEP4 (BioGRID) [PMID 34432599]; REEP5 (BioGRID) [PMID 29360040, 34432599]; RETREG1 (BioGRID) [PMID 34432599]; RETSAT (BioGRID) [PMID 34432599]; RFFL (BioGRID) [PMID 35373701]; RGP1 (BioGRID) [PMID 34432599]; RHBDD2 (BioGRID) [PMID 34432599]; RHBDD3 (BioGRID) [PMID 34432599]; RHEB (BioGRID) [PMID 15809346, 26344197]; RHOA (BioGRID) [PMID 31871319]; RHOB (BioGRID) [PMID 31871319, 34079125]; RHOC (BioGRID) [PMID 31871319]; RHOD (BioGRID) [PMID 31871319]; RHOF (BioGRID) [PMID 31871319]; RHOG (IntAct/BioGRID) [PMID 26496610, 31871319]; RHOH (BioGRID) [PMID 31871319]; RHOJ (BioGRID) [PMID 31871319]; RHOQ (BioGRID) [PMID 31871319]; RHOU (BioGRID) [PMID 31871319].
RAB7A interacts with RIC1 (BioGRID) [PMID 34432599]; RIGI (BioGRID) [PMID 32513696]; RILP (BIND/IntAct/DIP/BioGRID/HPRD) [PMID 11179213, 11448994, 15933719, 18552835, 18787122, 25080504 and 11 more]; RIMOC1 (BioGRID) [PMID 29360040, 34432599]; RIN3 (IntAct/BioGRID) [PMID 32552912]; RINT1 (BioGRID) [PMID 34432599]; RMC1 (IntAct/BioGRID) [PMID 29360040, 33144569, 34432599]; RMDN3 (BioGRID) [PMID 34432599]; RND2 (BioGRID) [PMID 31871319]; RND3 (BioGRID) [PMID 31871319]; RNF115 (BioGRID/HPRD) [PMID 12972561, 35343654]; RNF121 (BioGRID) [PMID 34432599]; RNF167 (BioGRID) [PMID 35887194]; RNF4 (BioGRID) [PMID 29180619]; RPA1 (BioGRID) [PMID 24332808]; RPA2 (BioGRID) [PMID 24332808]; RPA3 (BioGRID) [PMID 24332808]; RPN1 (BioGRID) [PMID 34079125]; RPN2 (IntAct/BioGRID) [PMID 26496610, 34079125]; RPS6 (BioGRID) [PMID 34079125]; RPS6KA5 (IntAct/BioGRID) [PMID 32707033]; RPS6KC1 (BioGRID) [PMID 34432599]; RPTOR (BioGRID) [PMID 34432599]; RRAGA (BioGRID) [PMID 34432599]; RRAGC (BioGRID) [PMID 34432599].
RAB7A interacts with RRBP1 (BioGRID) [PMID 34432599]; RTN1 (BioGRID) [PMID 34432599]; RTN3 (BioGRID) [PMID 34432599]; RTN4 (BioGRID) [PMID 34432599, 35271311]; RUFY2 (BioGRID) [PMID 34432599]; RUFY3 (BioGRID) [PMID 34432599]; RUNDC3B (BioGRID) [PMID 34432599]; SAMM50 (BioGRID) [PMID 34432599]; SAR1B (BioGRID) [PMID 34432599]; SCAMP1 (BioGRID) [PMID 34432599]; SCAMP3 (BioGRID) [PMID 34432599, 35271311]; SCAP (BioGRID) [PMID 34432599]; SCARB1 (BioGRID) [PMID 34432599]; SCCPDH (BioGRID) [PMID 31536960]; SCD (BioGRID) [PMID 34432599]; SCD5 (BioGRID) [PMID 34432599]; SCFD1 (BioGRID) [PMID 34432599]; SCFD2 (BioGRID) [PMID 34432599]; SCIN (BioGRID) [PMID 34432599]; SCYL3 (BioGRID) [PMID 34432599]; SDHB (BioGRID) [PMID 26344197]; SEC16A (BioGRID) [PMID 34432599]; SEC22B (BioGRID) [PMID 34432599]; SEC23A (BioGRID) [PMID 34432599]; SEC24B (BioGRID) [PMID 34432599].
RAB7A interacts with SEC61B (BioGRID) [PMID 31536960, 32788342, 34079125, 34432599]; SEC62 (BioGRID) [PMID 34079125]; SEC63 (BioGRID) [PMID 34432599]; SEH1L (BioGRID) [PMID 34432599]; SEMA4C (BioGRID) [PMID 34432599]; SFXN1 (BioGRID) [PMID 31536960]; SGK3 (IntAct/BioGRID) [PMID 32707033]; SGPL1 (BioGRID) [PMID 34432599]; SH3BP4 (BioGRID) [PMID 34432599]; SH3KBP1 (IntAct) [PMID 20711168]; SKIC8 (IntAct) [PMID 32814053]; SLC12A2 (BioGRID) [PMID 34432599]; SLC12A4 (BioGRID) [PMID 34432599]; SLC12A6 (BioGRID) [PMID 34432599]; SLC12A7 (BioGRID) [PMID 34432599]; SLC1A1 (BioGRID) [PMID 34432599]; SLC25A20 (BioGRID) [PMID 31536960]; SLC25A3 (BioGRID) [PMID 26344197, 31536960]; SLC26A2 (BioGRID) [PMID 34432599]; SLC27A4 (BioGRID) [PMID 34432599]; SLC29A1 (BioGRID) [PMID 34432599]; SLC2A4 (BioGRID/HPRD) [PMID 16396496]; SLC30A5 (BioGRID) [PMID 34432599]; SLC30A6 (BioGRID) [PMID 34432599]; SLC30A7 (BioGRID) [PMID 34432599].
RAB7A interacts with SLC33A1 (BioGRID) [PMID 34432599]; SLC35A2 (BioGRID) [PMID 34432599]; SLC35E1 (BioGRID) [PMID 34432599]; SLC38A2 (BioGRID) [PMID 34432599]; SLC39A10 (BioGRID) [PMID 34432599]; SLC3A2 (BioGRID) [PMID 34432599]; SLC4A2 (BioGRID) [PMID 34432599]; SLC4A7 (BioGRID) [PMID 34432599]; SLC6A15 (BioGRID) [PMID 34432599]; SLC7A2 (BioGRID) [PMID 34432599]; SMAD2 (BioGRID) [PMID 34432599]; SMCR8 (BioGRID) [PMID 34432599]; SNAP23 (BioGRID) [PMID 34432599]; SNAP47 (BioGRID) [PMID 34432599]; SNAPIN (BioGRID) [PMID 34432599]; SNX1 (BioGRID) [PMID 34432599, 35831314]; SNX11 (BioGRID) [PMID 34432599]; SNX14 (BioGRID) [PMID 34432599]; SNX17 (BioGRID) [PMID 34432599]; SNX19 (BioGRID) [PMID 34432599]; SNX2 (BioGRID) [PMID 34432599, 35831314]; SNX27 (BioGRID) [PMID 35831314]; SNX29 (BioGRID) [PMID 34432599]; SNX3 (BioGRID) [PMID 24344282, 34432599, 35271311, 35831314]; SNX30 (BioGRID) [PMID 34432599].
RAB7A interacts with SNX4 (BioGRID) [PMID 34432599]; SNX5 (BioGRID) [PMID 35831314]; SNX6 (BioGRID) [PMID 35831314]; SOAT1 (IntAct/BioGRID) [PMID 26496610, 34432599]; SOX2 (BioGRID) [PMID 34732716]; SPG11 (BioGRID) [PMID 34432599]; SPG21 (BioGRID) [PMID 29360040, 34432599, 35271311]; SQSTM1 (BioGRID) [PMID 33545068]; SREBF2 (BioGRID) [PMID 34432599]; SRPRA (BioGRID) [PMID 34432599]; SRPRB (BioGRID) [PMID 34432599]; ST7 (BioGRID) [PMID 29395067, 34432599]; STARD3 (BioGRID) [PMID 34432599]; STBD1 (BioGRID) [PMID 34432599]; STEAP3 (BioGRID) [PMID 34432599]; STIM1 (BioGRID) [PMID 34432599]; STIM2 (BioGRID) [PMID 34432599]; STIP1 (BioGRID) [PMID 33239621]; STK11IP (BioGRID) [PMID 34432599]; STOM (BioGRID) [PMID 26496610, 34432599]; STOML2 (IntAct/BioGRID) [PMID 26496610]; STT3B (IntAct/BioGRID) [PMID 26496610, 34432599]; STUB1 (IntAct) [PMID 32814053]; STX10 (BioGRID) [PMID 34432599]; STX12 (BioGRID) [PMID 34432599].
RAB7A interacts with STX18 (BioGRID) [PMID 34432599]; STX5 (BioGRID) [PMID 34432599]; STX6 (BioGRID) [PMID 34432599]; STX7 (BioGRID) [PMID 34079125, 34432599]; STX8 (BioGRID) [PMID 34432599]; STXBP5 (BioGRID) [PMID 34432599]; SUN1 (BioGRID) [PMID 34432599]; SUN2 (BioGRID) [PMID 34432599]; SV2A (BioGRID) [PMID 34432599]; SYNE1 (BioGRID) [PMID 34432599]; SYNE2 (BioGRID) [PMID 34432599]; SYNGR2 (BioGRID) [PMID 29360040]; SZT2 (BioGRID) [PMID 28199315]; TACC1 (BioGRID) [PMID 34432599]; TAPT1 (BioGRID) [PMID 34432599]; TAX1BP1 (BioGRID) [PMID 33545068]; TBC1D15 (BioGRID) [PMID 34432599]; TBC1D22A (BioGRID) [PMID 34432599]; TBC1D5 (BioGRID) [PMID 34432599, 35831314]; TCTN2 (IntAct/BioGRID) [PMID 26638075]; TCTN3 (IntAct/BioGRID) [PMID 26638075]; TDRKH (BioGRID) [PMID 34432599]; TENM1 (BioGRID) [PMID 34432599]; TEX2 (BioGRID) [PMID 34432599]; TEX264 (BioGRID) [PMID 34432599].
RAB7A interacts with TFRC (IntAct/BioGRID) [PMID 26496610]; TGOLN2 (IntAct/BioGRID) [PMID 29568061]; TIFAB (IntAct) [PMID 32101751]; TIPARP (BioGRID) [PMID 35439318]; TMCO1 (BioGRID) [PMID 34432599]; TMED8 (BioGRID) [PMID 34432599]; TMEM106B (BioGRID) [PMID 34432599]; TMEM106C (BioGRID) [PMID 34432599]; TMEM131 (BioGRID) [PMID 34432599]; TMEM131L (BioGRID) [PMID 34432599]; TMEM161A (BioGRID) [PMID 34432599]; TMEM17 (IntAct/BioGRID) [PMID 26638075]; TMEM192 (BioGRID) [PMID 33545068]; TMEM201 (BioGRID) [PMID 34432599]; TMEM209 (BioGRID) [PMID 34432599]; TMEM214 (BioGRID) [PMID 34432599]; TMEM216 (IntAct/BioGRID) [PMID 26638075]; TMEM38B (BioGRID) [PMID 34432599]; TMEM43 (IntAct/BioGRID) [PMID 26496610, 34432599]; TMEM87A (BioGRID) [PMID 34432599]; TMF1 (BioGRID) [PMID 34432599]; TMOD3 (BioGRID) [PMID 34432599]; TMPO (BioGRID) [PMID 34432599]; TMPRSS11B (BioGRID) [PMID 34709727]; TMT1A (BioGRID) [PMID 34079125].
RAB7A interacts with TMUB1 (IntAct/BioGRID) [PMID 26496610]; TMX1 (BioGRID) [PMID 34432599]; TOM1 (BioGRID) [PMID 34432599]; TOMM20 (BioGRID) [PMID 34432599, 35271311]; TOMM22 (BioGRID) [PMID 29360040]; TOMM40 (BioGRID) [PMID 29360040, 35271311]; TOR1AIP1 (BioGRID) [PMID 34432599]; TOR1AIP2 (BioGRID) [PMID 34432599]; TP53 (IntAct/BioGRID) [PMID 27229929]; TPD52 (BioGRID) [PMID 29360040]; TRABD (BioGRID) [PMID 34432599]; TRAF6 (IntAct) [PMID 17353931]; TRAPPC12 (BioGRID) [PMID 34432599]; TRAPPC2 (BioGRID) [PMID 34432599]; TRAPPC2B (BioGRID) [PMID 34432599]; TRIM13 (BioGRID) [PMID 34432599]; TRIM25 (BioGRID) [PMID 29117863]; TRIM28 (BioGRID) [PMID 29955894]; TRIM39 (BioGRID) [PMID 33846303]; TRIM67 (BioGRID) [PMID 36215168]; TRIP11 (BioGRID) [PMID 34432599]; TRPM7 (IntAct/BioGRID) [PMID 26496610, 34432599]; TSC1 (BioGRID) [PMID 34432599]; TSC2 (BioGRID) [PMID 34432599]; TSG101 (BioGRID) [PMID 27764233, 29859188].
RAB7A interacts with TSSK1B (IntAct/BioGRID) [PMID 32707033]; TUBB (BioGRID) [PMID 34079125]; TXNDC12 (BioGRID) [PMID 31536960]; TYW1 (BioGRID) [PMID 34432599]; TYW1B (BioGRID) [PMID 34432599]; U2AF2 (BioGRID) [PMID 26641092]; UBAC2 (IntAct/BioGRID) [PMID 22119785]; UBE2J1 (BioGRID) [PMID 34432599]; UBE2V1 (BioGRID) [PMID 26344197]; UBL4A (BioGRID) [PMID 35271311]; UBXN4 (BioGRID) [PMID 34432599]; UBXN8 (BioGRID) [PMID 34432599]; UCHL3 (BioGRID) [PMID 30559450]; UCHL5 (BioGRID) [PMID 21800051]; UQCRC1 (BioGRID) [PMID 35373701]; UQCRC2 (BioGRID) [PMID 31536960]; UQCRQ (IntAct/BioGRID) [PMID 26496610]; USE1 (BioGRID) [PMID 34432599]; USP32 (BioGRID) [PMID 34432599]; USP33 (BioGRID) [PMID 34432599]; UVRAG (BioGRID) [PMID 25533187, 34432599]; VAC14 (BioGRID) [PMID 34432599]; VAMP2 (BioGRID) [PMID 34432599]; VAMP3 (BioGRID) [PMID 35271311]; VAMP7 (BioGRID) [PMID 34432599, 35271311].
RAB7A interacts with VAMP8 (BioGRID) [PMID 34432599]; VANGL1 (BioGRID) [PMID 34432599]; VAPA (BioGRID) [PMID 34432599]; VAPB (BioGRID) [PMID 34432599]; VCP (BioGRID) [PMID 23383273, 35562734]; VDAC1 (IntAct/BioGRID) [PMID 26496610, 31536960, 35271311]; VDAC2 (IntAct/BioGRID) [PMID 26496610, 29360040, 31536960]; VDAC3 (BioGRID) [PMID 31536960]; VEZT (BioGRID) [PMID 34432599]; VHL (IntAct) [PMID 17353931]; VIPAS39 (BioGRID) [PMID 34432599]; VIRMA (BioGRID) [PMID 29507755]; VKORC1L1 (BioGRID) [PMID 34432599]; VMA21 (BioGRID) [PMID 34432599]; VMP1 (BioGRID) [PMID 34432599]; VPS11 (BioGRID) [PMID 25445562, 28325809, 35662671]; VPS13A (BioGRID) [PMID 34432599]; VPS13B (BioGRID) [PMID 34432599]; VPS13C (BioGRID) [PMID 34432599, 35271311]; VPS13D (BioGRID) [PMID 34432599]; VPS16 (BioGRID) [PMID 25445562, 34432599]; VPS18 (BioGRID) [PMID 25445562, 28325809, 34432599]; VPS26A (BioGRID) [PMID 24344282, 34432599, 35271311, 35831314]; VPS26B (BioGRID) [PMID 34432599]; VPS26C (BioGRID) [PMID 34432599].
RAB7A interacts with VPS29 (BioGRID) [PMID 24344282, 35271311, 35831314]; VPS33A (BioGRID) [PMID 28325809, 34432599]; VPS33B (BioGRID) [PMID 34432599]; VPS35 (BioGRID) [PMID 24344282, 29893854, 34432599, 35271311, 35831314]; VPS35L (BioGRID) [PMID 34432599]; VPS39 (IntAct/BioGRID) [PMID 25445562, 33947832]; VPS41 (BioGRID) [PMID 25445562, 28325809, 34432599]; VPS45 (BioGRID) [PMID 34432599]; VPS8 (BioGRID) [PMID 34432599]; VRK2 (BioGRID) [PMID 34432599]; VTI1B (BioGRID) [PMID 34432599]; WASHC1 (BioGRID) [PMID 34432599]; WASHC2A (BioGRID) [PMID 34432599]; WASHC2C (BioGRID) [PMID 34432599]; WASHC3 (BioGRID) [PMID 34432599]; WASHC4 (BioGRID) [PMID 34432599]; WASHC5 (BioGRID) [PMID 34432599]; WDFY1 (BioGRID) [PMID 35271311]; WDR24 (BioGRID) [PMID 34432599]; WDR41 (BioGRID) [PMID 34432599]; WDR45 (BioGRID) [PMID 34432599]; WDR59 (BioGRID) [PMID 34432599]; WDR6 (BioGRID) [PMID 34432599]; WDR7 (BioGRID) [PMID 34432599]; WDR81 (BioGRID) [PMID 34432599].
RAB7A interacts with WDR91 (BioGRID) [PMID 34432599]; WFS1 (BioGRID) [PMID 34432599]; WWOX (BioGRID) [PMID 34432599]; XPR1 (IntAct/BioGRID) [PMID 26496610]; YIPF3 (BioGRID) [PMID 34432599]; YIPF5 (IntAct/BioGRID) [PMID 26496610]; YKT6 (BioGRID) [PMID 34432599]; YME1L1 (BioGRID) [PMID 34432599]; ZC3HAV1 (BioGRID) [PMID 34432599]; ZDHHC13 (BioGRID) [PMID 34432599]; ZFYVE16 (BioGRID) [PMID 34432599]; ZFYVE27 (IntAct/DIP/BioGRID) [PMID 25855459, 34432599]; ZFYVE28 (BioGRID) [PMID 19460345]; ZFYVE9 (BioGRID) [PMID 34432599]; ZNF598 (BioGRID) [PMID 28685749]; ZRANB1 (BioGRID) [PMID 35944360]; ZW10 (BioGRID) [PMID 34432599].